# abnormal cerebellum vermis lobule II morphology

Organism: Mus musculus
Source: Mouse Genome Informatics, Mammalian Phenotype annotations of single-gene genotypes

any structural anomaly of the lobule found just caudal to lobule I

Genes whose perturbation gives this phenotype (2):
- Gabrb3 (GABRB3, gamma-aminobutyric acid type A receptor subunit beta 3): Gabrb3<tm1Geh>/Gabrb3<tm1Geh> PMID:17983671
- Mid1 (midline 1): Mid1<tm1Mero>/Y PMID:20181585

Identifier: MP:0009989
Synonyms: abnormal central lobule morphology anterior part
Parent terms: is a abnormal cerebellum anterior vermis morphology; is a abnormal cerebellum vermis lobule morphology
